Disease: Short stature with nonspecific skeletal abnormalities
Species: Rattus norvegicus
Database: Rat Genome Database disease ontology annotations
Identifier: DOID:9009437
Synonyms: SNSK
Parent terms: is a Musculoskeletal Abnormalities; is a Dwarfism
Child terms with annotated genes: brachydactyly type A1 (4); Short Stature with Nonspecific Skeletal Abnormalities 1 (2)
Evidence codes: ISO sequence orthology

Genes annotated directly (1):
- Npr2 (natriuretic peptide receptor 2): ISO from ClinVar PMID:15146390

Further genes annotated to more specific terms (5):
Bmpr1b, Gdf5, Ihh, Shh, Slc16a13
